Organism: Mus musculus
Source: miEAA, miRBase Seed family mature

microRNAs (1):
mmu-miR-551b-5p

microRNA set: AAAUCAA
